Gene list: 200 upregulated genes in chorionic villus (ERX3472341)
Species: Homo sapiens
Database: Enrichr library Enrichr Users Contributed Lists 2020
Set type: gene lists contributed by users
Resource: https://maayanlab.cloud/Enrichr

Genes (172):
ADAM12, ADAMTS20, ALOXE3, ANKRD33, AREG, ATP6V1B1, BMP5, BMP7, BRDT, CAPN6, CASQ1, CCK, CCR7, CD33, CEACAM1, CEACAM21, CEACAM3, CEACAM4, CEACAM5, CEACAM6, CEACAM7, CGA, CGB1, CGB2, CGB3,
CGB5, CGB7, CGB8, CHAT, CLDN19, CLDN6, CLIC3, COL2A1, CRH, CSH1, CSH2, CSHL1, CYP19A1, DACT2, DHRS9, DLK1, DLX3, DLX4, DSC3, DUSP9, EBI3, EGFL6, ENDOU, ERVFRD-1, F5,
FAM184A, FAM3B, FBN2, FOXI3, FOXO6, FSTL3, GAP43, GATA4, GCM1, GDF15, GDF6, GH1, GH2, GLDC, GLDN, GNGT1, GPR87, GSTA1, GSTA2, GSTA3, GSTA5, HBE1, HBZ, HES2, HMGCS2,
HS3ST3B1, HSD3B1, HSD3B2, HTRA4, IGF2BP1, IGF2BP3, IGHE, IL22RA2, IL27, IL36RN, INHBA, IRX2, IRX4, ISM2, KANK4, KCNN4, KISS1, KISS1R, L1TD1, LAIR1, LAIR2, LEP, LHB, LIN28B, LVRN,
LY6D, LY6G6C, MAPK4, MMP12, MS4A15, MTNR1B, MYCN, NEURL1, NLRP10, NME1-NME2, NME2, NME2P1, NOTUM, NRK, NTF4, OLAH, OLR1, OVOL1, PADI1, PAPPA2, PAQR9, PCDH10, PEG10, PGF, PHLDA2,
PITX2, PKIB, PLA2G2F, PLAC1, PPY, PRG2, PRSS41, PSCA, PSG1, PSG3, PSG4, PSG6, PSG7, PSG8, PSG9, RIMBP3, RIMBP3B, RIMBP3C, RNF128, RSPO2, SCNN1B, SERPINB7, SH2D5, SH3TC2, SIGLEC6,
SLC18A3, SLC27A6, SLC6A15, SLC6A19, TAC3, TBX20, TBX5, TCHH, TCL1B, TFAP2A, TFAP2B, TFPI2, TINCR, TMEM247, TMEM40, TP63, TREML2, TRIM40, TRIM71, TRPV6, VGLL1, ZNF488
